GO term: cyclin-dependent protein serine/threonine kinase activator activity
Species: Rattus norvegicus
Database: Gene Ontology annotations
Description: Binds to and increases the activity of a cyclin-dependent protein serine/threonine kinase.
Identifier: GO:0061575
Parent terms: is a cyclin-dependent protein serine/threonine kinase regulator activity; is a protein serine/threonine kinase activator activity
Aspect: molecular function
Evidence codes: IBA biological aspect of ancestor; IDA direct assay; IEA electronic annotation; IGI genetic interaction; ISO sequence orthology

Genes annotated directly (8):
- Ccnb1 (cyclin B1): enables, IEA; ISO
- Ccnd1 (cyclin D1): enables, IEA; ISO
- Ccnd2 (cyclin D2): enables, ISO
- Ccnd3 (cyclin D3): enables, ISO
- Ccnt1 (cyclin T1): enables, ISO
- Cdk5r1 (cyclin-dependent kinase 5 regulatory subunit 1): enables, IGI with Hsp90ab1 PMID:17517623; IDA PMID:8662984; IEA; IBA; 1 more
- Cdk5r2 (cyclin-dependent kinase 5 regulatory subunit 2): enables, IEA; IBA; ISO
- Mnat1 (MNAT1 component of CDK activating kinase): enables, IEA

Genes annotated directly: enables, IBA (5):
Cks2l1, Ccny, Cks1l, Ccnt2, LOC120102505
